# alopecia - intellectual disability syndrome

Organism: Homo sapiens
Source: GenCC gene-disease validity submissions

Genes (3):
- LSS (lanosterol synthase): supportive (autosomal recessive, Orphanet) PMID:30723320
- AHSG (alpha 2-HS glycoprotein): supportive (autosomal recessive, Orphanet) PMID:28054173
- ITGB6 (integrin subunit beta 6): supportive (autosomal recessive, Orphanet) PMID:26695873

Identifier: MONDO:0008756
